# A2780

Organism: Homo sapiens
Source: Harmonizome dataset COSMIC Cell Line Gene Mutation Profiles
Set type: cell line
Association: gene-cell line associations by mutation of gene in cell line
Measurement: gene mutation by data aggregation

Human ovarian carcinoma cell line. (BRENDA Tissue and Enzyme Source Ontology, BTO_0002549)

Genes (631):
ABCA1 ABCA4 ABCC10 ABHD17A ABL2 ABTB2 ACIN1 ACLY ADAM21 ADAMDEC1 ADCY4 ADGRA3 ADGRL2 ADRM1 AFDN AGRN AHNAK2 AHR AIM2 AKAP9 AKR1C1 AKR7A2 AMPH AMZ1 ANK2
ANKRD18A ANKRD20A4P ANKRD30B ANKRD36 ANKRD36C APOL1 ARAP3 ARFGEF1 ARHGAP23 ARHGDIA ARHGEF1 ARHGEF16 ARID1A ARID1B ARMC8 ARMC9 ASAP1 ASIC3 ASL ASPSCR1 ASTN2 ATE1 ATF7IP ATG16L1 ATN1
ATP2A3 ATRN ATXN7L1 AUTS2 BAG1 BCHE BCOR BDNF BICRA BIRC6 BLM BLVRA BRAF BRD2 BRD9 BRF1 BTBD16 C8B CA4 CACNA1G CAMSAP3 CAND2 CAPN6 CASP8 CASZ1
CBR4 CCDC142 CCDC150 CCDC191 CCDC62 CCDC82 CCL15 CCT3 CD96 CDH11 CDX4 CELSR3 CEP290 CEP44 CEP68 CEPT1 CES5A CFAP65 CFTR CGNL1 CH25H CHD6 CHL1 CHRDL1 CHST1
CHTOP CIDEA CIMAP1D CLIP2 CMIP CNOT8 CNTNAP4 COL19A1 COL21A1 COL4A1 COL4A2 COL6A3 COL7A1 COL9A1 COLQ COPB1 CPEB3 CPSF1 CR1 CRAMP1 CRAT CRIPAK CRNN CSMD2 CSMD3
CTNS CTSE CYB561 CYP26B1 CYP2U1 CYRIB DAB1 DCAF10 DCHS2 DDAH1 DEF6 DENND2A DENND4B DEPDC5 DGCR6 DIAPH2 DKK2 DLC1 DLG2 DMD DNAH10 DNAH2 DNAH5 DNAH7 DNASE1
DNMT3L DOCK5 DOCK8 DPY19L3 DSCAM DYNC1H1 DYNC1I1 DYNLL2 DYSF E2F4 EDNRB EFL1 EHD2 ELFN2 EME1 ENTREP1 EPB41L3 EPB41L4A EPHB2 EPOR EPPK1 EPYC ESS2 ETV1 EXOC3
EYS FAM135A FAM171A1 FAM86B2 FANCM FAT1 FAT3 FBLN1 FBXO39 FCGBP FEM1B FGD1 FLG FMN2 FMO3 FOXD4L5 FRAS1 FRG1BP FRMPD3 FRY FYCO1 GABRD GABRG3 GANAB GAREM1
GART GATA3 GBP7 GCNT2P1 GFRA2 GFRAL GGH GJA8 GLB1L3 GLIS3 GM2A GMIP GNAS GNB1L GNL1 GP6 GRIK3 GRIK4 GSN GUK1 GYS1 H2AC20 H4C3 HEATR5B HEPHL1
HHIPL1 HIP1 HLA-DMB HLA-DRB1 HLTF HMCN1 HNRNPCL1 HR HRNR HS3ST6 HSPG2 HYDIN IFI44L IFIT1B IFT70B IL12RB2 IL1RAP INCENP INTS1 INTS8 IQSEC1 IRAK3 IRF6 ITCH ITGA6
ITGAD ITGB1 JAG1 JAKMIP3 JMJD1C KANK1 KATNAL2 KCND1 KCNQ3 KCTD3 KDR KIAA1671 KIAA1958 KIF18B KIFC1 KIR2DL4 KIR3DL1 KIR3DL2 KLF4 KLHL3 KLHL33 KLHL7 KLK2 KMT2D KPNA4
KRT16 KRT17P1 KRT24 KRT28 KRT76 KRT78 KRT86 KRTAP10-2 KRTAP10-7 KRTAP29-1 KRTAP4-2 KRTAP4-5 KRTAP4-6 KRTAP4-9 L1CAM L1TD1 L3MBTL2 LAMA1 LAMA5 LARP7 LCE1E LCP1 LGALS3BP LHPP LIN37
LIPG LIPH LIPK LMTK1 LNX1 LRAT LRP1 LRP5 LRRC45 LRRC53 LRRN2 LSM14B LYNX1 MAG MAN2B2 MAN2C1 MAP10 MAP1S MAP2 MAP3K5 MAP7D2 MAP7D3 MARVELD2 MAX MCAM
MDN1 MED26 MEIS1 METTL5 MICAL3 MICALL1 MICALL2 MIPOL1 MLKL MMADHC MORN1 MOV10L1 MRM1 MRPL35 MSH4 MSLNL MTFR2 MUC21 MUC4 MYBPC3 MYH1 MYH6 MYH7 MYH8 MYO7A
MYOM1 NACA NAGLU NALF2 NBAS NBPF12 NDST4 NDUFV1 NEB NEFH NEFM NEK3 NET1 NEUROD1 NHSL1 NIFK NIPBL NKTR NLRX1 NOC3L NOL11 NOTCH1 NOTCH3 NOTCH4 NPHP1
NR1D2 NRBF2 NRXN2 NSD1 NSF NSUN4 NTM NTNG1 NUAK2 NUDCD3 NUP42 NWD2 NXF3 OPRM1 OR12D3 OR4D9 OR4M2 OR4N4 OR4S1 OR51G2 OR5AC2 OR5AS1 OR5H15 OR5H2 OR5T3
OR6X1 OR6Y1 OR7A2P OVGP1 P2RX2 P2RY10 P4HB PACC1 PARM1 PBX1 PBXIP1 PCCB PCDH10 PCDH9 PCDHA7 PCDHB13 PCDHB2 PCF11 PCNT PCSK7 PDE4DIP PEAK1 PFKFB2 PFKM PHGDH
PHLPP2 PIK3CA PISD PIWIL2 PKDREJ PKHD1 PLA2G6 PLCG1 PLXNA4 PLXNC1 PNO1 POC1B POLD1 POMC PON1 PRELID3B PRKCI PROM1 PRPS1L1 PRR14 PRR15 PRX PSG11 PSME2 PTCH2
PTEN PTGFRN PTK2 PTPN21 PTPRN PTPRU PXDN PYROXD1 RAB33A RABGAP1L RABL6 RAD21L1 RAPGEF5 RASA3 RBBP8 RBL1 RBM10 RBM19 RECQL4 RFPL3 RGL4 RHBG RHPN1 RIBC2 RIMBP2
RIMS1 ROBO3 RPAP1 RPLP0 RPP40 RPSA2 RPTN RRAS2 RRP1B RTKN2 RTTN RUMY1 RXYLT1 RYR1 SAMD7 SBK2 SCN10A SCN4A SCTR SDK1 SEMA4C SERPINA12 SH3KBP1 SHARPIN SHISA7
SI SIPA1L2 SIRT7 SKAP1 SLC16A9 SLC22A14 SLC22A25 SLC25A1 SLC30A9 SLC38A10 SLC3A2 SLC4A3 SLC4A4 SLC4A7 SLC5A1 SLC5A7 SLC67A2 SLC7A9 SLC9A3 SLTM SMARCA4 SMARCA5 SNAPC4 SORT1 SPAG5
SPEG SPHKAP SREBF2 SRGAP3 SSH1 ST6GALNAC6 STAM STARD8 STAU2 STIL STK10 SV2B SVEP1 SYCP1 SYNE3 SYT14 SYTL2 TAB1 TAS2R16 TAS2R20 TBC1D8 TBCK TCF7 TCHH TCN2
TCP11L2 TDO2 TENM1 TENM4 TERF1 TGIF2LX TGM5 THRB TIGD7 TMC2 TMED1 TMEM106C TMEM119 TMEM171 TMEM175 TMEM183A TMF1 TMTC2 TMX3 TNFRSF10B TOB2 TOMM22 TREML2 TRERF1 TRIM10
TRIM45 TRIM64B TRIM7 TRIM71 TRPM6 TRPT1 TSC2 TSHZ1 TSPYL6 TTC23 TTLL12 TTLL6 TTN U2SURP UAP1L1 UBA6 UCN3 UMODL1 UNC13C UNC79 USH2A USP41P VAMP8 VLDLR VPS33A
WDFY4 WDPCP WDR3 WDR45 WDR49 WDR6 WDR72 WDR76 WHRN XIRP1 XIRP2 XPO6 YARS2 ZBTB18 ZDHHC11B ZFHX4 ZMYM3 ZNF222 ZNF260 ZNF345 ZNF354A ZNF417 ZNF419 ZNF552 ZNF582
ZNF641 ZNF800 ZNF814 ZNF860 ZSCAN31 ZSWIM6
